Gene set: transpeptidase
Species: Homo sapiens
Database: Harmonizome dataset GeneRIF Biological Term Annotations
Set type: biological term
Association: gene-biological term associations from literature-supported statements describing functions of genes
Measurement: association by literature curation

Genes (7):
ABCB4, ADRB2, AFP, BIRC5, GGT1, GGT2P, SLC7A11
